Organism: Homo sapiens
Source: CellMarker 2.0
Tissue: Liver
Condition: Cholangiocarcinoma

Marker genes (1):
- FCGR3B (Fc gamma receptor IIIb): experiment (PMID 35219893)

Cell type: Neutrophil, Liver, Cholangiocarcinoma
Cell Ontology: CL:0000775
Papers: Single-cell Transcriptomic Architecture Unraveling the Complexity of Tumor Heterogeneity in Distal Cholangiocarcinoma. Cellular and molecular gastroenterology and hepatology 2022 (PMID 35219893)
